Organism: Danio rerio
Source: Alliance of Genome Resources disease annotations
Evidence codes: IEA electronic annotation

Associated genes (2):
- abcg5 (ATP binding cassette subfamily G member 5): implicated via orthology, IEA based on ABCG5 (Hsa); IEA based on Abcg5 (Rno)
- abcg8 (ATP binding cassette subfamily G member 8): implicated via orthology, IEA based on ABCG8 (Hsa), Abcg8 (Mmu)

Disease: sitosterolemia
An intestinal disease with autosomal recessive inheritance characterized by unrestricted intestinal absorption of both cholesterol and plant-derived cholesterol-like molecules resulting in xanthomas, arthralgia, premature atherosclerosis, and hemolytic anemia with stomatocytosis and macrothrombocytopenia.
Identifier: DOID:0090019
Synonyms: phytosterolemia; plant sterol storage disease; pseudohomozygous familial hypercholesterolemia; STSL
Parent terms: is a autosomal recessive disease; is a intestinal disease; is a Hypercholesterolemia
Child terms with annotated genes: sitosterolemia 2 (1); sitosterolemia 1 (1)
